Organism: Mus musculus
Source: miEAA, GO Annotations indirect mature

microRNAs (3):
- mmu-miR-324-3p
- mmu-miR-124-3p
- mmu-miR-26a-5p

microRNA set: fatty acid beta-oxidation using acyl-CoA oxidase (GO:0033540)
